Organism: Gallus gallus
Source: Gene Ontology annotations
Aspect: biological process
Evidence codes: IEP expression pattern; IMP mutant phenotype

Genes annotated directly (2):
- CHAT (choline O-acetyltransferase): involved in, IMP (occurs in cholinergic neuron; occurs in spinal cord) PMID:1363171
- TGFB2 (transforming growth factor beta 2): involved in, IEP PMID:15039987

Further genes annotated to more specific terms (12):
JAK1, STAT5A, GH, JAK2, TYK2, PIK3R1, GHR, JAK3, STAT3, IGF1, SOCS2, STAT6

GO term: response to growth hormone
Any process that results in a change in state or activity of a cell or an organism (in terms of movement, secretion, enzyme production, gene expression, etc.) as a result of a growth hormone stimulus. Growth hormone is a peptide hormone that binds to the growth hormone receptor and stimulates growth.
Identifier: GO:0060416
Synonyms: response to growth hormone stimulus
Parent terms: is a response to peptide hormone
Child terms with annotated genes: cellular response to growth hormone stimulus (12)
